microRNA set: GO0007017 microtubule based process
Species: Mus musculus
Database: miEAA, miRWalk GO mature

microRNAs (13):
mmu-let-7b-5p, mmu-miR-24-3p, mmu-miR-425-5p, mmu-miR-34b-5p, mmu-miR-15a-5p, mmu-miR-30e-5p, mmu-miR-181a-5p, mmu-miR-149-5p, mmu-miR-223-3p, mmu-miR-7b-5p, mmu-miR-301b-3p, mmu-miR-136-5p, mmu-miR-541-5p
